Disease: small cell carcinoma
Species: Caenorhabditis elegans
Database: Alliance of Genome Resources disease annotations
Description: A carcinoma that is an undifferentiated neoplasm composed of primitive-appearing cells.
Identifier: DOID:0050685
Synonyms: oat cell carcinoma; oat cell carcinomas; SCCL; SCLC; SCLC1; small cell carcinomas
Parent terms: is a carcinoma
Child terms with annotated genes: lung small cell carcinoma (38)
Evidence codes: IEA electronic annotation

Associated genes (13):
- trt-1 (Telomerase reverse transcriptase): implicated via orthology, IEA based on TERT (Hsa)
- chil-11 (GH18 domain-containing protein): marker via orthology, IEA based on CHI3L1 (Hsa)
- gar-3 (Muscarinic acetylcholine receptor gar-3): marker via orthology, IEA based on CHRM3 (Hsa)
- chil-24 (GH18 domain-containing protein): marker via orthology, IEA based on CHI3L1 (Hsa)
- ztf-16 (Zinc finger protein ztf-16): marker via orthology, IEA based on IKZF3 (Hsa)
- chil-23 (GH18 domain-containing protein): marker via orthology, IEA based on CHI3L1 (Hsa)
- chil-17 (GH18 domain-containing protein): marker via orthology, IEA based on CHI3L1 (Hsa)
- cht-1 (putative endochitinase): marker via orthology, IEA based on CHI3L1 (Hsa)
- chil-15 (GH18 domain-containing protein): marker via orthology, IEA based on CHI3L1 (Hsa)
- chil-18 (GH18 domain-containing protein): marker via orthology, IEA based on CHI3L1 (Hsa)
- chil-8 (GH18 domain-containing protein): marker via orthology, IEA based on CHI3L1 (Hsa)
- chil-13 (GH18 domain-containing protein): marker via orthology, IEA based on CHI3L1 (Hsa)
- chil-2 (GH18 domain-containing protein): marker via orthology, IEA based on CHI3L1 (Hsa)

Further genes annotated to more specific terms (38):
- aap-1 (SH2 domain-containing protein)
- acr-21 (AcetylCholine Receptor)
- acr-3 (Acetylcholine receptor subunit beta-type acr-3)
- acr-8 (AcetylCholine Receptor)
- atm-1 (Serine/threonine-protein kinase ATM)
- cdh-4 (Cadherin-4)
- ced-9 (Apoptosis regulator ced-9)
- cki-1 (Cyclin-dependent kinase inhibitor 1)
- cki-2 (Cyclin-dependent kinase inhibitor domain-containing protein)
- cyd-1 (G1/S-specific cyclin-D)
- cyp-44A1 (putative cytochrome P450 CYP44)
- daf-1 (Cell surface receptor daf-1)
- eef-2 (Elongation factor 2)
- epi-1 (Laminin-like protein epi-1)
- F59F5.3 (Protein kinase domain-containing protein)
- glb-14 (Globin domain-containing protein)
- glb-34 (Globin domain-containing protein)
- hsp-1 (Heat shock protein hsp-1)
- jmjd-3.2 (JmjC domain-containing protein)
- kin-32 (Inactive tyrosine-protein kinase kin-32)
- lam-2 (Laminin-like protein lam-2)
- let-363 (Target of rapamycin homolog)
- mthf-1 (putative methylenetetrahydrofolate reductase (NADPH))
- mxl-1 (Max-like protein 1)
- mxl-3 (Protein mxl-3)
- pat-3 (Integrin beta pat-3)
- pbrm-1 (Bromo domain-containing protein;HMG box domain-containing protein)
- pha-4 (Defective pharyngeal development protein 4)
- rict-1 (RICTOR_N domain-containing protein;Rapamycin-insensitive companion of mTOR domain-containing protein)
- set-16 (PHD-type domain-containing protein)
- sex-1 (Steroid hormone receptor family member cnr14)
- skpt-1 (F-box domain-containing protein)
- sma-6 (Serine/threonine-protein kinase receptor sma-6)
- trpa-1 (Ion transport domain-containing protein;Transient receptor potential cation channel subfamily A member 1 homolog)
- unc-38 (Acetylcholine receptor subunit alpha-type unc-38)
- unc-63 (Acetylcholine receptor subunit alpha-type unc-63)
- utx-1 (JmjC domain-containing protein)
- xnp-1 (Transcriptional regulator ATRX homolog)
